Organism: Xenopus tropicalis
Source: Gene Ontology annotations
Aspect: molecular function
Evidence codes: IBA biological aspect of ancestor; IEA electronic annotation

Genes annotated directly (1):
- idh3a: enables, IEA; IBA

GO term: isocitrate dehydrogenase (NAD+) activity
Catalysis of the reaction: isocitrate + NAD+ = 2-oxoglutarate + CO2 + NADH.
Identifier: GO:0004449
Synonyms: isocitrate dehydrogenase (NAD) activity; isocitrate:NAD+ oxidoreductase (decarboxylating); NAD dependent isocitrate dehydrogenase activity; NAD isocitrate dehydrogenase activity; NAD isocitric dehydrogenase activity; NAD-linked isocitrate dehydrogenase activity
Parent terms: is a isocitrate dehydrogenase [NAD(P)+] activity
